# Nicolaides-Baraitser syndrome

Organism: Homo sapiens
Source: Orphanet rare diseases and associated genes

A rare, genetic, syndromic intellectual disability characterized by short stature, sparse hair, characteristic coarse face, brachydactyly with prominent interphalangeal joints, seizures and intellectual disability. Facial characteristics include triangular shaped face, dense and prominent eyelashes, rounded premaxilla, broad nasal base, thick alae nasi, upturned nasal tip, broad philtrum, thin upper vermilion, thick and everted lower vermilion and wide mouth.

Associated genes (1):
- SMARCA2 (SWI/SNF related BAF chromatin remodeling complex subunit ATPase 2): disease-causing germline mutation(s), PMID:22366787

Identifier: ORPHA:3051
Parent terms: is a Multiple congenital anomalies/dysmorphic syndrome-intellectual disability; is a Genetic multiple congenital anomalies/dysmorphic syndrome-intellectual disability
